Organism: Homo sapiens
Source: ChEA3 tissue library, heart
Content: genes co-expressed with the factor in samples of this tissue

Co-expressed genes (300):
HOXA5 HOXC8 HOXD11 HOXC4 PIWIL2 HOXC11 GS1-393G12.13 CHRNG HOXA10 GCC1 DLX5 FOXP3 KMO CATSPERH TFAP2A LRRC4C GATC RPL23AP57 TTC22 HPCA NACA4P COL11A1 SLC30A8 HOXC5 RP11-356M20.2
SH2D7 CCDC74BP1 BRF2 RP11-290O12.1 AC009245.3 CLDN10 RSPH9 ATP6V1C2 RP11-758I14.3 SRY DEGS2 CLUL1 MTATP8P1 CNTD1 GGACT GS1-309P15.4 GPR83 CIMIP2A B3GNT4 PDZD7 POU5F1B PABPC3 EGFL6 FSCN3 MMACHC
PITX1 RPL23AP31 P2RY11 GPR37L1 RP11-312J18.5 HOXA13 RNF39 RSPO2 HPGD GTF2IRD1P1 RPL23AP61 AP000568.2 RPS19 EIF2S2 LHFPL3 RP11-468E2.2 P2RX5-TAX1BP3 RP11-179A10.2 RP11-561B11.2 ZBED2 RNASEK-C17orf49 RPL10AP6 EIF5AL1 DDTL RPL37A
FOXQ1 NKAIN4 APOC1P1 RP11-341N2.5 RP11-350G24.2 CAPN12 RP1-292B18.1 ATP12A PFDN4 RPL17-C18orf32 PROSER2 RPL31P11 RPL23AP38 FRG1CP C5orf63 RPL12P13 HMGN1P38 SLC19A1 RP11-112J1.1 SNRPB2 EME1 SCRG1 RAD9A C1orf56 KLLN
RPS23 CRH MED15P9 CXCL14 RPL21P134 AMZ2P1 RPS28 CENATAC RPS27A FAM133DP CLEC1B S100Z LDLRAD2 SYCE1L DPP10 CMTM7 FIMP1 ERN2 EGFL8 TBCA CCDC152 NECTIN4 CTD-2192J16.22 RP1-296G17.3 RPLP1
CST4 B3GAT2 RPS14 PSMC1P10 TNIP3 RP11-367E12.4 NEUROD1 RPS2P7 TNFSF15 NLGN4Y LRRC75A CLDN22 AARD GPR87 TXNDC17 SNX22 GRIN3B CENPW RP11-529J17.3 DOC2A RPL36A DEFB1 SERP1 DEFA6 UNC93A
OXGR1 NAP1L1P3 NUDT17 RP5-928E24.4 RP11-49K24.6 RPS6KA6 ARHGEF35 CABP7 DAQB-143M3.10 PRAC1 PRSS12 GSTA3 SNRPF RPL34 RP1-190J20.2 DMRT1 AJAP1 PDGFA SLC13A1 EIF2S2P3 HMGB1P5 PRICKLE4 RPL38 XAGE2 HOXD13
TMEM79 IL18BP CTB-96E2.2 SNX6P1 KAAG1 GLCCI1 TVP23A SPAG8 SRP72 RP11-804M7.1 SPATS2L RP11-315D16.2 CTD-2062F14.2 CNIH4 BLOC1S2 RP11-38O23.4 MCMDC2 SYCP3 RPL37 SST PLD4 FRG1DP RASSF6 CAMLG TOMM20L
SEM1 AL928654.7 NEUROD2 NSA2 RPA3 ECEL1P2 RPS27L ZNF736P9Y ARSG LSM8 COMMD6 FBXL21P RPL31 TREH AGBL5 S100A14 PCMTD1P7 PHLDA2 RPS2P55 XCL1 CTSE PTRHD1 NR1I3 DPPA3 PPT2-EGFL8
RPS3 TMA16 KCTD19 GTF2H5 ARL4D EPSTI1 RPS6P22 TRMT112 SPDYA XXBAC-BCX105D18.9 RP4-583P15.15 AC009336.19 S1PR5 ACOT4 AC010733.5 MAGEA3 PPP3CA RPL35A FOXE1 NUCKS1P1 SMIM14 DLX6 RP11-435I10.4 BASP1 GATA3
SUPT3H CETN3 GLB1L BEX5 MNS1 TRIM59 AC133965.1 PCDH11Y BMPR1B KCNJ15 CD72 KCNMB3 RPS13P2 RPL31P63 AICDA PGRMC2 CASKIN1 SNRPG TMEM92 RBIS RP11-849F2.10 ALG5 TMA7 CLVS1 NSUN5P2
RPS26 SMCO3 LENG9 DMRTA2 NOG CCN6 RPL41 MOCOS RPSAP48 FGF23 EMX1 MESD C1QTNF3 ZNF428 ST13P12 UPF3AP2 FKBP7 PHYKPL SLC6A15 CCDC81 CALY LYPD4 TMEM229A KCNJ16 DLX3

Transcription factor: HOXC9 (homeobox C9)
